Disease: spermatogenic failure 35
Species: Homo sapiens
Database: Rat Genome Database disease ontology annotations
Description: A spermatogenic failure characterized by multiple morphologic abnormalities of the flagella resulting in severely impaired sperm motility and infertility that has material basis in homozygous or compound heterozygous mutation in the QRICH2 gene on chromosome 17q25.1.
Identifier: DOID:0111914
Synonyms: QRICH2-RELATED CONDITION; SPGF35
Parent terms: is a autosomal recessive disease; is a spermatogenic failure
Evidence codes: IAGP association of genotype and phenotype

Genes annotated directly (1):
- QRICH2 (glutamine rich 2): IAGP from ClinVar; IAGP from OMIM; IAGP from ClinVar PMID:25741868
